# magea4

Organism: Homo sapiens
Source: Harmonizome dataset GeneRIF Biological Term Annotations
Set type: biological term
Association: gene-biological term associations from literature-supported statements describing functions of genes
Measurement: association by literature curation

melanoma antigen family A4. This gene is a member of the MAGEA gene family. The members of this family encode proteins with 50 to 80% sequence identity to each other. The promoters and first exons of the MAGEA genes show considerable variability, suggesting that the existence of this gene family enables the same function to be expressed under different transcriptional controls. The MAGEA genes are clustered at chromosomal location Xq28. They have been implicated in some hereditary disorders, such as dyskeratosis congenita. At least four variants encoding the same protein have been found for this gene. [provided by RefSeq, Jul 2008] (NCBI Entrez Gene Database, 4103)

Genes (5):
- CTAG1B (cancer/testis antigen 1B)
- MAGEA3 (MAGE family member A3)
- MAGEA4 (MAGE family member A4)
- PSMD10 (proteasome 26S subunit, non-ATPase 10)
- ZBTB17 (zinc finger and BTB domain containing 17)
